Organism: Homo sapiens
Source: Enrichr library Rummagene kinases
Set type: gene sets mined from supplementary tables of open-access papers
Resource: https://rummagene.com/

Genes (17):
JAG2, SWAP70, SHH, ZMIZ1, SPINK5, CYP26B1, TSC1, NFATC2, BMX, P2RX7, PPARGC1B, AP1G1, PRDM16, CR1, CR1L, DLG1, ZFPM1

Gene list: PMC6262310-Table 5.XLSX-miR-210-TGFBR2 TGFBR2
Study: PMC6262310
